GO term: protein serine/threonine phosphatase complex
Species: Candidozyma auris
Database: Gene Ontology annotations
Description: A complex, normally consisting of a catalytic and a regulatory subunit, which catalyzes the removal of a phosphate group from a serine or threonine residue of a protein.
Identifier: GO:0008287
Parent terms: is a phosphatase complex
Child terms with annotated genes: protein phosphatase type 2A complex (3); protein phosphatase type 1 complex (2); DPS complex (1)
Aspect: cellular component
Evidence codes: IEA electronic annotation

Genes annotated directly (2):
- B9J08_000733: part of, IEA
- B9J08_003383: part of, IEA

Further genes annotated to more specific terms (5):
B9J08_000074, B9J08_003626, CJI97_000079, CJI97_000146, GLC7
